GO term: negative regulation of peptidase activity
Species: Homo sapiens
Database: Gene Ontology annotations
Description: Any process that stops or reduces the rate of peptidase activity, the hydrolysis of peptide bonds within proteins.
Identifier: GO:0010466
Parent terms: is a negative regulation of proteolysis; is a negative regulation of hydrolase activity; is a regulation of peptidase activity
Child terms with annotated genes: negative regulation of endopeptidase activity (8); negative regulation of serine-type peptidase activity (1); negative regulation of metallopeptidase activity (3)
Aspect: biological process
Evidence codes: IDA direct assay

Genes annotated directly (2):
- ECM1 (extracellular matrix protein 1): involved in, IDA PMID:16512877
- EPPIN (epididymal peptidase inhibitor): involved in, IDA PMID:18331357

Further genes annotated to more specific terms (10):
- CR1 (complement C3b/C4b receptor 1 (Knops blood group))
- CRB2 (crumbs cell polarity complex component 2)
- FETUB (fetuin B)
- MMP2 (matrix metallopeptidase 2)
- SERPINB1 (serpin family B member 1)
- SERPINB13 (serpin family B member 13)
- SERPINB8 (serpin family B member 8)
- SPOCK3 (SPARC (osteonectin), cwcv and kazal like domains proteoglycan 3)
- TIMP1 (TIMP metallopeptidase inhibitor 1)
- TIMP2 (TIMP metallopeptidase inhibitor 2)
